Kinase: MUSK (muscle associated receptor tyrosine kinase)
Organism: Homo sapiens
Source: KEA3, prePPI library
Content: binding partners predicted by PrePPI

Interacting proteins (429):
AAK1, ABI1, ABL1, ABL2, ACTA1, ACVR1, ACVR1C, ACVR2B, ADAMTSL1, ADRB2, AGRN, AKT1, ALK, ALPK2, ALPK3, ALS2, ALX4, AMHR2, APP, AR, ARHGEF37, AURKA, AXL, BARX2, BCAR1,
BCL2, BCL3, BGN, BLK, BMP10, BMPR1B, BMPR2, BMX, BOC, BRAF, BTK, CACNA1A, CACNA1H, CACNA1S, CACNB2, CACNB4, CACNG2, CADM2, CAMK1, CAMK2A, CAMKK2, CAMKV, CBLC, CCNB1, CCND1,
CCND3, CCNE1, CD7, CD8A, CD8B, CDC37, CDH1, CDH2, CDK1, CDK13, CDK2, CDK4, CDK5, CDK5R1, CDK6, CDK9, CDKL2, CDKL3, CDKL4, CDON, CHAT, CHRNA1, CHRNB1, CHRNB2, CHRND,
CHUK, CILP, CIT, COL14A1, COLQ, CSF1R, CSK, CSNK1A1L, CSNK1E, CSNK1G1, CSNK1G2, CSNK1G3, CSNK2A1, CTNNB1, CXADR, DCC, DCLK1, DCLK2, DCN, DDR1, DDR2, DDX3X, DIPK1A, DIPK1B, DIPK1C,
DIPK2A, DIPK2B, DMD, DNAJA3, DNER, DOK7, DRD2, DSCAML1, DVL1, DYRK1B, DYRK3, EGFR, EP300, EPHA1, EPHA10, EPHA2, EPHA3, EPHA4, EPHA5, EPHA6, EPHA7, EPHA8, EPHB1, EPHB2, EPHB3,
EPHB4, EPHB6, ERBB2, ERBB3, ERBB4, ERN2, ESR1, F2R, FASLG, FES, FGF10, FGF12, FGF16, FGF17, FGF18, FGF19, FGF2, FGF20, FGF21, FGF22, FGF23, FGF3, FGF4, FGF5, FGF6,
FGF7, FGF8, FGF9, FGFR1, FGFR2, FGFR3, FGFR4, FGFRL1, FGR, FKBP5, FLT1, FLT3, FLT4, FN1, FRMPD4, FRS2, FYN, GAB2, GHSR, GLRA2, GRB10, GRB2, GRB7, GRK1, GRK2,
GRK4, GRK5, GRK7, GSK3A, GSK3B, GUCY2D, GUCY2F, HCK, HDAC1, HDAC4, HDAC5, HDAC9, HIPK3, HIPK4, HLX, HOMER1, HOXD9, HSP90AA1, HSP90AB1, IGF1R, IGFBP3, IGFBP5, IGFBP7, IGSF8, IL31RA,
ILK, INPPL1, INSR, INSRR, IRAK1, IRAK3, IRAK4, ITGA8, ITGB3, ITK, JAK1, JAK2, JAK3, KAZALD1, KDM6B, KDR, KIT, KLK8, KRAS, KSR1, KSR2, LCK, LIMK1, LMNA, LMTK3,
LRFN4, LRRK2, LTK, LYN, MAK, MAP2K7, MAP3K10, MAP3K19, MAP3K20, MAP3K21, MAP3K3, MAP3K5, MAPK1, MAPK12, MAPK15, MAPK3, MAPK4, MAPK8IP2, MAPKAPK2, MAST4, MATK, MERTK, MET, MINK1, MOS,
MPZL3, MUSK, MXRA8, MYBPC3, MYF6, MYH11, MYH6, MYH9, MYL3, MYLK, MYLK2, MYLK3, MYLK4, MYOD1, MYOG, MYOM1, MYOZ1, NCAN, NCK1, NCK2, NEB, NECTIN1, NEK10, NEK3, NEK4,
NEK5, NEO1, NEU2, NFASC, NID1, NIM1K, NKX2-5, NKX2-6, NKX3-1, NLGN2, NMRK2, NOS1, NOTCH1, NPR1, NRCAM, NRDC, NRG1, NRP1, NRXN2, NTF3, NTM, NTRK1, NTRK2, NTRK3, OBSL1,
PACSIN1, PAK1, PAK2, PCDHB10, PCDHB11, PCDHB13, PCDHB14, PCDHB16, PCDHB2, PCDHB3, PCDHB4, PCDHB5, PCDHB6, PCDHB9, PDGFRA, PDGFRB, PDZRN3, PHKG2, PIK3R1, PITX1, PKDCC, PKN3, PNCK, PPP3CA, PRKAA1,
PRKACA, PRKCA, PRKCB, PRKCD, PRKCE, PRKCQ, PRKCZ, PRKD1, PRKD3, PRKX, PROX1, PSKH1, PSKH2, PSMD4, PTCD2, PTK2, PTK2B, PTK6, PTPN11, PTPRF, PTPRG, PTPRT, PXDN, PXDNL, PXK,
RAB39B, RAPSN, RB1, RBL1, RCAN1, RELA, RET, RHOA, RIMBP3B, RIOK3, ROBO2, ROR1, ROR2, ROS1, RPS6KA3, RPS6KB1, RPS6KC1, RTN4R, RTN4RL1, RTN4RL2, RXFP2, RXRA, SCYL1, SFN, SH2B2,
SHC3, SHH, SIX4, SKI, SLIT1, SLIT2, SLITRK1, SLITRK2, SLITRK3, SLITRK6, SMAD3, SMAD7, SNTA1, SOCS1, SOCS3, SORBS1, SOX15, SOX8, SOX9, SPEG, SQSTM1, SRC, SRMS, STAT1, STAT3,
STK11, STK3, STKLD1, SVIL, SYK, SYNE1, TBX3, TBX5, TCAP, TEC, TEK, TGFBR1, THRA, TIE1, TLR4, TNK2, TNNT2, TRIB3, TTN, TXK, VEGFA, VWA1, YES1, YWHAE, YWHAG,
YWHAH, YWHAQ, ZAP70, ZFHX3
